Set: KIF23
Species: Homo sapiens
Database: Harmonizome dataset Pathway Commons Protein-Protein Interactions
Description: kinesin family member 23. The protein encoded by this gene is a member of kinesin-like protein family. This family includes microtubule-dependent molecular motors that transport organelles within cells and move chromosomes during cell division. This protein has been shown to cross-bridge antiparallel microtubules and drive microtubule movement in vitro. Alternate splicing of this gene results in multiple transcript variants. [provided by RefSeq, Jul 2013] (NCBI Entrez Gene Database, 9493)
Link: http://www.ncbi.nlm.nih.gov/gene/9493
Set type: interacting protein
Association: protein-protein associations from low-throughput or high-throughput protein-protein interaction data
Measurement: association by data aggregation

Genes (170):
ABLIM1, ACTA1, ACTR10, ACTR1A, ACTR1B, AFDN, AKT1S1, ALDH3B1, ARAF, ARF3, ARF6, ARHGEF2, AURKB, BAD, BAIAP2, BCAR1, BIRC5, BIRC6, BRAF, C1QBP, CAB39, CAPZA2, CCAR1, CCDC88A, CD2AP,
CDC37, CDCA8, CDK18, CENPA, CEP250, CGN, CLASP1, CLASP2, CLINT1, CLTC, CRTC1, CSNK1A1, CYFIP1, CYFIP2, DCAF7, DCTN1, DCTN3, DCTN4, DCTN5, DCTN6, DDX49, DENND4A, DOCK7, ECT2, EIF4E2,
FAM53C, FKBP5, FOXO3, FYCO1, GPC5, HDAC4, HDAC7, HLA-DPA1, HLA-DPB1, HLA-DQA1, HLA-DQA2, HLA-DQB1, HLA-DQB2, HLA-DRA, HLA-DRB1, HLA-DRB3, HLA-DRB4, HLA-DRB5, HSP90AA1, HSPA1B, HSPA8, IFT20, IFT54, IKBKG, INCENP,
IQGAP1, IRS2, KCTD10, KIF1B, KIF1C, KIF5B, KLC1, KLC2, KLC3, KLC4, KLHL2, KSR1, LARP1, LIMA1, LIMS1, LMO7, LSR, MAP3K2, MARK1, MARK2, MARK3, MARK4, MAST2, MAST3, MICAL3,
NADK, OSBPL3, PAK4, PARD3, PARD6A, PARD6B, PARD6G, PAWR, PDIA4, PDZD11, PFKFB2, PKLR, PKP2, PLK1, PNMA1, PNMA2, PPP2CA, PPP2R5E, PRC1, PRKCI, PTPN14, RAB11FIP1, RAB11FIP2, RAB11FIP3, RABEP1,
RACGAP1, RAF1, RASSF8, REEP1, RHOA, RHOB, RHOC, RNASEL, RPAP3, RTKN2, SFN, SH3D19, SH3KBP1, SHCBP1, SHROOM2, SIRT7, SLC25A6, SMARCA4, SMARCC1, SRGAP2, STK11, STRADA, STRADB, SUMO2, SYNJ2,
TBC1D1, TBC1D4, TIAM1, TP53BP2, TRIP11, TSC1, TSC2, TUBG1, UBC, USP11, USP8, VAMP8, XRCC6, YWHAB, YWHAE, YWHAG, YWHAH, YWHAQ, YWHAZ, ZFP36L2
